# BARX2 (BARX homeobox 2)

Organism: Homo sapiens
Source: ChEA3, ARCHS4 co-expression library
Content: the 300 genes whose expression follows the factor's most closely across public RNA-seq samples

Co-expressed genes (300):
KRT13, RHCG, KRT4, NECTIN4, TMPRSS11B, SLURP1, GBP6, KLK13, SPRR1A, TMPRSS11E, TMPRSS11D, NCCRP1, CRNN, SERPINB13, MUC21, TGM1, KRT78, GGT6, TRIM29, TGM3, LYPD3, CSTA, SPINK5, A2ML1, DNAJC24,
GRHL3, GRHL1, PPL, SULT2B1, BNIPL, PTK6, SCNN1B, CYSRT1, RAB25, TMPRSS11A, SPRR2A, LY6D, EVPL, BICDL2, EHF, CERS3, CCL28, STAP2, DSG3, PKP3, PROM2, SCEL, SPINK7, ZNF750, FAM25A,
PRSS8, KLK10, IQANK1, ENDOU, CNFN, PPP1R13L, DSC2, PRR27, FUT3, TRIM27, ELF3, PADI1, IGHV3-32, PKP1, PLPP2, IGHVII-31-1, JUP, GJB2, PERP, MALL, KLF5, MORN3, ZBTB7C, PLA2G4D, AQP5,
MTPAP, ZNF776, SPINT1, GSDMA, HCAR1, TTC22, TMC4, EPS8L1, GCNT3, KLK12, TSLIG3C, TMEM213, IVL, FUT2, SACK1F, SPRR3, PRSS22, TRIM73, CDC42BPG, TLCD2, SEC14L6, PRSS27, SH2D3A, ABCB9, PGLYRP3,
ST14, CHMP4C, KLC3, RHPN2, ESRP1, ALDH3B2, PITX1, AQP3, KLK11, NIPAL1, DSP, AARD, TMPRSS11BNL, HES2, ZBTB8B, TRPV3, FAM221A, VSIG10L, ZNF713, LIPH, MAL, CLDN7, GRHL2, OR7D2, TMEM184A,
TPRXL, CWH43, TCF23, MARVELD3, PDE11A, TMEM105, CAPNS2, ADGRD2, SCNN1A, CCDC122, KIR3DX1, HMGB3P3, RAPGEFL1, CA5A, FXYD3, NPFFR1, HSD17B2, RIPK4, ZNF674, TACSTD2, GALR1, SCNN1G, LRRC36, BCL2L15, HTN1,
SLC52A1, EFCAB6, LRRC74B, ZNF774, IGLL5, CATSPERG, CFAP69, HHLA2, LYPD5, SPATA6L, FAM228B, ITGB7, PAX9, TINCR, MOGAT3, RNF223, SBSN, SDR9C7, MANSC1, ZNF385C, TMPRSS13, DMKN, CNKSR3, IGLC1, KRT23,
PKD1L2, MUC20, PDE4C, LY6G6C, DSC3, SLC15A1, MYO5B, PTPN3, IZUMO2, CALML5, IL17RE, ZNF554, TRPM4, PGLYRP4, AP4S1, TPRG1, B3GNT3, CCDC27, PCDHB1, TP63, GJB5, ANKS4B, ADGRF1, GSTO2, GTF2IRD2,
CLDN4, PCDHGA6, SLC22A25, DUOX1, BDH1, ZNF793, ACOT11, WTIP, CHAF1B, CLCA4, SDCBP2, C5AR2, GK5, PCDHA4, ZNF556, DENND2C, SPRR2D, GSDMC, STPG1, CLDN17, ERBB3, ATP10B, MAPK13, LGALS7, ZNF716,
SPRR2E, MYO15A, MCF2L2, PXMP4, GLTP, NECTIN1, MEIOC, NCMAP, CYP4F8, CFAP92, CRYBG2, NHSL3, KIF6, SMIM31, TMEM266, CARD14, PRR19, CCDC200, TGM5, FUT6, ANXA6, RDH13, PLEKHH3, NMNAT1, ATP1A4,
SPIRE2, HAP1, ARPIN, POF1B, DUOXA1, SPRR1B, RHBG, SLC14A2, MS4A10, FAM3D, S100A14, SPNS2, CPAMD8, CFAP74, TMEM212, LGALS7B, OLA1P3, LRRD1, TRAF3IP2, SFXN2, CYP27C1, ALS2CL, BCL2L14, CA6, CCDC120,
HYKK, IGLV2-14, CYP4F22, PCDHGA8, CALML3, TMEM236, EFCAB3, CDH1, ESRP2, ZNF321P, MSN, INO80C, CRCT1, ZBTB8A, TMEM45B, NXNL2, FER1L5, AACS, PPP5D1P, TPH2, ZNF471, PLEKHA7, KCTD19, EMP2, ZNF500
